Organism: Sus scrofa
Source: TISSUES (Jensen lab), experiments channel; confidence from 1 to 5 (part 2 of 3)
Aspect: BrendaTissueOBO
Further genes annotated only to more specific terms: 1681

Genes annotated directly: confidence 1, Aarhus, continued:
MIMS2, MINPP1, MIPOL1, MKNK2, MKRN2, MLH1, MLLT1, MLLT10, MLLT3, MLX, MMGT1, MMP14, MMP17, MMP24, MMS19, MOB3A, MOCS1, MOCS2, MOGS, MON2, MORC2, MORC3, MOSPD1, MOSPD2, MPDZ,
MPG, MPHOSPH8, MPP7, MPPED2, MROH1, MRPL39, MRPS22, MRPS5, MRTFA, MSI1, MSI2, MSL2, MSRB3, MST1, MTA2, MTCH2, MTCL2, MTCP1, MTDH, MTERF2, MTF1, MTF2, MTG1, MTHFD1L, MTHFSD,
MTM1, MTMR1, MTMR3, MTMR4, MTMR7, MTOR, MTPAP, MTREX, MTRF1L, MTRR, MTSS1, MTUS1, MVP, MXD1, MXD4, MXI1, MYBBP1A, MYBPH, MYCBP2, MYEF2, MYH14, MYH8, MYL3, MYL6, MYLIP,
MYNN, MYO1C, MYO6, MYO9A, MYPOP, MYSM1, MYT1L, MZT1, N4BP1, NAA15, NAA16, NAA40, NAA50, NABP2, NALCN, NAT10, NAT9, NBEA, NBN, NCBP1, NCBP2, NCBP3, NCK1, NCKAP5L, NCLN,
NCOA1, NCOA2, NCOA5, NCOA6, NCOR2, NDP, NDRG4, NDST3, NDUFAF7, NDUFB11, NECAP2, NECTIN2, NELFA, NEMF, NETO2, NEU1, NEURL4, NEUROD1, NF1, NFASC, NFIB, NFRKB, NFS1, NFX1, NFYB,
NGDN, NGLY1, NIBAN2, NIPBL, NKAP, NKAPD1, NKIRAS2, NKRF, NKTR, NLE1, NLGN1, NLGN3, NMD3, NME3, NME6, NMRAL1, NOC2L, NOC3L, NOL10, NOL11, NOL4, NOL8, NOL9, NOLC1, NOM1,
NOP14, NOP2, NOP53, NOP56, NOP58, NOSIP, NOVA1, NPAT, NPLOC4, NPNT, NPR2, NPRL3, NR1D2, NR2C2, NR2F6, NR3C1, NRDC, NRF1, NRG4, NRIP1, NRIP3, NSD1, NSD2, NSD3, NSUN5,
NT5C2, NT5DC1, NTF3, NTN1, NTNG2, NTRK3, NTS, NUBP2, NUFIP2, NUP133, NUP153, NUP155, NUP188, NUP214, NUP35, NUP50, NUP54, NUP62, NUP85, NUP98, NXF1, NXT2, OAS2, OAZ3, OBI1,
OBSL1, OCRL, ODF2, ODR4, OFD1, OGA, OGDHL, OLFM3, ORAI3, ORC2, ORC4, ORC5, OSBP, OSBP2, OSBPL6, OSBPL8, OSBPL9, OSGIN2, OTUD6B, OTUD7A, OXCT1, OXNAD1, OXSR1, P3H1, PAAF1,
PACS1, PACSIN2, PAK2, PAK5, PAN2, PAN3, PANK1, PANK3, PANK4, PAQR4, PARG, PARP2, PARP4, PARS2, PATL1, PATZ1, PAX6, PAXBP1, PBDC1, PCF11, PCID2, PCIF1, PCLO, PCNA, PCNX1,
PCNX2, PCNX3, PCNX4, PCOLCE, PCYOX1L, PCYT1B, PDCD7, PDCL, PDE10A, PDE12, PDE1A, PDE4D, PDGFRL, PDIA4, PDK3, PDLIM5, PDPK1, PDRG1, PDS5B, PDZD11, PDZD8, PECR, PELO, PER2, PES1,
PEX11A, PEX13, PEX5, PFKFB3, PFKL, PGM3, PHACTR4, PHC1, PHF1, PHF12, PHF14, PHF2, PHF20L1, PHF21A, PHKA1, PHKA2, PHLDA1, PHLDA2, PHOSPHO1, PHRF1, PHYKPL, PI4K2A, PI4KB, PIAS1, PIAS3,
PIAS4, PIGA, PIGB, PIGL, PIGO, PIGQ, PIGT, PIGX, PIGZ, PIK3C2A, PIK3C2B, PIK3CA, PIK3R4, PIM2, PIM3, PIN4, PIP5K1A, PIP5K1B, PIR, PISD, PITPNM3, PITRM1, PKD1, PKIB, PKMYT1,
PKN1, PKN2, PKNOX2, PLA2G4E, PLA2G6, PLAA, PLCB4, PLCH2, PLCL2, PLEKHA2, PLEKHA8, PLEKHF1, PLEKHM1, PLEKHO1, PLEKHO2, PLOD1, PLP2, PLPP4, PLPP6, PLPP7, PLSCR3, PLXDC1, PLXNA1, PLXNA3, PLXNB3,
PLXNC1, PM20D1, PNKD, PNPLA2, POFUT1, POFUT4, POGZ, POLA1, POLD2, POLDIP3, POLG, POLR1A, POLR1C, POLR2A, POLR2B, POLR2C, POLR2I, POLR3C, POLR3E, POLR3F, POLR3H, POM121C, POMT1, POP4, PORCN,
PPARD, PPEF1, PPFIA4, PPIG, PPIH, PPIL2, PPIL4, PPIP5K1, PPM1D, PPM1F, PPOX, PPP1R10, PPP1R12A, PPP1R13B, PPP1R14C, PPP1R15A, PPP1R15B, PPP1R3F, PPP1R8, PPP2R1B, PPP2R5E, PPP4R1, PPP4R3A, PPP4R3B, PPP4R4,
PPP6R1, PPP6R2, PPP6R3, PPT2, PRCC, PRDX6, PREB, PREX2, PRKAA1, PRKAB1, PRKAB2, PRKAR2A, PRKCD, PRKCQ, PRP4K, PRPF3, PRPF39, PRPF4, PRPF40A, PRPF40B, PRPS1, PRPSAP1, PRR14L, PRR36, PRRC2C,
PRRG1, PRRG3, PRRT3, PRSS35, PRSS56, PRUNE1, PSD2, PSEN2, PSMD10, PSME4, PSPC1, PSTK, PTBP1, PTCD3, PTCH1, PTEN, PTK7, PTPN12, PTPN18, PTPN2, PTPN4, PTPRD, PTPRE, PTPRM, PUM1,
PUM2, PUM3, PURA, PUS3, PWWP3A, PWWP3B, PXK, QRICH1, QRSL1, QSER1, RAB11FIP2, RAB33B, RAB39B, RAB3C, RAB3IP, RAB40B, RAB8B, RAB9B, RABGAP1, RABGAP1L, RABGGTA, RAD50, RADIL, RAF1, RAI2,
RALGAPA2, RALGAPB, RALGDS, RALGPS1, RALYL, RANBP10, RAP2C, RAPGEF1, RARA, RASA3, RASGEF1C, RASGRF1, RASSF10, RASSF8, RB1, RBBP5, RBBP6, RBFOX2, RBM12B, RBM15B, RBM24, RBM25, RBM26, RBM27, RBM6,
RBM8A, RBPJ, RBSN, RCE1, RCL1, RCOR3, RELA, RELCH, RELL1, RELN, RENBP, REPS1, REPS2, RER1, RERE, RETREG3, REV1, RFC1, RFC4, RFK, RFLNA, RFX1, RFX5, RGP1, RGPD4,
RGS8, RHBDL1, RHOT1, RIC8A, RIC8B, RIMKLA, RIMKLB, RINT1, RIOK1, RIOK3, RIPK1, RIPK2, RITA1, RMND5A, RMND5B, RNASEH2A, RNF103, RNF111, RNF113A, RNF121, RNF123, RNF144B, RNF149, RNF167, RNF181,
RNF182, RNF19A, RNF19B, RNF20, RNF214, RNF216, RNF227, RNF38, RNF40, RNGTT, ROCK1, ROCK2, RPA2, RPAP1, RPAP2, RPGR, RPIA, RPP25, RPP25L, RPP38, RPRD1B, RPRD2, RPS6KA3, RPS6KA4, RPS6KA5,
RPS6KB1, RPS6KB2, RPS6KL1, RPTOR, RPUSD1, RRAGD, RRBP1, RRM1, RRP12, RRP1B, RRP36, RSBN1, RSF1, RSU1, RTCA, RTF1, RTL6, RUBCN, RUBCNL, RUFY2, RUNDC1, RUNDC3B, RUNX1T1, RUVBL2, RWDD2A,
RYK, RYR2, S100A3, S100A4, S100PBP, SAFB2, SALL2, SAMD8, SAMTOR, SAP130, SAP30BP, SART3, SAT2, SAV1, SBF2, SBK1, SBNO1, SCAF11, SCAF4, SCAF8, SCAP, SCAPER, SCFD1, SCFD2, SCLY,
SCML1, SCO1, SCO2, SCRN2, SCRN3, SCYL1, SDE2, SEC22B, SEC23IP, SEC24B, SEC24C, SEC31A, SEL1L, SEL1L3, SELENOI, SELENOM, SEMA4F, SEMA5B, SEMA6A, SENP6, SENP7, SEPTIN10, SERINC4, SERPINB6, SERTAD2,
SERTAD3, SERTAD4, SESN1, SESN3, SESTD1, SETD1A, SETD2, SETD5, SETDB1, SETX, SF3A3, SF3B4, SFRP2, SFSWAP, SFXN3, SGCE, SGK1, SGMS1, SGPL1, SGSM1, SGSM3, SH2B1, SH2D3C, SH3D19, SH3GL1,
SH3KBP1, SHANK2, SHF, SHOC2, SHROOM2, SHROOM3, SIDT2, SIK2, SIN3A, SIPA1L2, SIRAL2, SIRT6, SKIC2, SKIC3, SLA-6, SLAIN2, SLC10A3, SLC12A2, SLC15A4, SLC16A14, SLC19A1, SLC1A4, SLC1A6, SLC20A2, SLC23A2,
SLC24A5, SLC25A27, SLC25A36, SLC25A40, SLC25A43, SLC29A2, SLC2A11, SLC2A3, SLC2A6, SLC2A8, SLC30A5, SLC33A1, SLC35A1, SLC35A2, SLC35B4, SLC35E4, SLC35F3, SLC35F6, SLC35G2, SLC35H1, SLC36A1, SLC37A4, SLC38A10, SLC38A5, SLC39A13,
SLC39A14, SLC39A4, SLC39A6, SLC39A9, SLC41A1, SLC41A3, SLC43A2, SLC4A10, SLC4A1AP, SLC4A4, SLC4A8, SLC66A1, SLC67A2, SLC7A14, SLC7A7, SLC7A8, SLC9A5, SLC9A7, SLC9A8, SLC9D1, SLCO3A1, SLIT3, SLITRK1, SLITRK3, SLITRK4,
SLK, SLMAP, SLTM, SLU7, SMAD3, SMAD4, SMAD5, SMAD7, SMARCAD1, SMARCAL1, SMARCD1, SMC1A, SMC3, SMC5, SMC6, SMG5, SMG6, SMG7, SMG8, SMG9, SMIM14, SMIM5, SMIM8, SMN1, SMPD4,
SMU1, SMYD3, SNAP47, SNAPC3, SND1, SNRK, SNRNP200, SNRNP40, SNRNP48, SNX13, SNX15, SNX19, SNX25, SNX27, SNX29, SNX30, SOCS5, SOCS7, SORCS2, SORL1, SOS1, SOS2, SOWAHA, SP2, SPAG9,
SPAST, SPATA13, SPECC1L, SPEF1, SPHKAP, SPIN3, SPNS1, SPON1, SPPL2B, SPRY4, SPSB3, SPTB, SPTLC1, SPTY2D1, SRC, SRCAP, SRGAP2, SRP19, SRP72, SRPK1, SRPRA, SRRD, SRSF12, SRSF7, SSBP2,
SSH3, SSPN, SSTR2, SSTR3, ST18, ST3GAL5, ST7, ST7L, STAG1, STAG2, STAM, STAM2, STARD10, STAT3, STAT5B, STIM1, STK17A, STK35, STK38L, STK39, STMN4, STOX2, STRADA, STRIP2, STRN,
STS-2, STT3A, STX10, STX3, STXBP3, STXBP5, SUCO, SUDS3, SUGP2, SUN2, SUOX, SUPT16H, SUPT20H, SUPT6H, SUPT7L, SUSD6, SUZ12, SWSAP1, SYCP3, SYMPK, SYNE1, SYNRG, SYVN1, TAB2, TAB3,
TACC1, TADA1, TADA2A, TADA2B, TAF11, TAF1A, TAF2, TAF3, TAF4, TAF5L, TAF8, TAF9B, TAOK3, TARBP2, TARS2, TASOR, TATDN2, TBC1D1, TBC1D13, TBC1D16, TBC1D17, TBC1D20, TBC1D23, TBC1D24, TBC1D25,
TBC1D31, TBC1D9B, TBCD, TBL1XR1, TBL2, TCAP, TCEAL3, TCEAL4, TCEANC, TCERG1, TCF4, TCF7L1, TCHP, TCTN2, TDP2, TDRD3, TDRKH, TECTA, TEDC2, TELO2, TENM1, TENT2, TENT4A, TERF2, TFDP1,
TFE3, TFRC, TGFBR3, TGFBRAP1, THAP1, THAP5, THOC3, THSD1, THTPA, THUMPD1, THUMPD2, TIA1, TIAL1, TIAM1, TIGD7, TIMM17B, TIMM21, TIMM50, TIMM8A, TIMP1, TIPARP, TIPRL, TKFC, TLE2, TLK2,
TLNRD1, TM2D2, TM7SF3, TM9SF4, TMBIM1, TMBIM4, TMCC1, TMCC2, TMED4, TMEM106B, TMEM106C, TMEM109, TMEM120B, TMEM131, TMEM132C, TMEM145, TMEM163, TMEM170B, TMEM183A, TMEM185A, TMEM214, TMEM243, TMEM245, TMEM255A, TMEM260,
TMEM33, TMEM38B, TMEM41A, TMEM42, TMEM43, TMEM51, TMEM63C, TMEM65, TMEM86A, TMF1, TMLHE, TMSB15C, TMTC2, TMX3, TNFAIP1, TNFRSF17, TNKS, TNKS2, TNNI1, TNPO1, TNPO3, TNR, TNRC18, TOGARAM1, TOP3B,
TOPORS, TOR2A, TOX4, TP53INP1, TP53RK, TPP2, TPR, TPRA1, TPST1, TPST2, TRA2A, TRABD, TRAF2, TRAF4, TRAF6, TRAFD1, TRANK1, TRAPPC11, TRAPPC14, TRAPPC8, TREX2, TRIM22, TRIM24, TRIM26, TRIM27,
TRIM32, TRIM33, TRIM39, TRIM66, TRIO, TRIP11, TRIT1, TRMO, TRMT1L, TRMT2A, TRMT6, TRMU, TRNAU1AP, TRPC1, TRPM8, TRRAP, TSC1, TSC2, TSC22D2, TSHZ1, TSLIG3B, TSN, TSNAX, TSPAN4, TSPAN6,
TSPAN9, TSPOAP1, TSTD3, TTBK1, TTC14, TTC17, TTC4, TTC5, TTI2, TTLL3, TUBA8, TUBG2, TUBGCP6, TUSC1, TUT1, TWF1, TWSG1, TXLNG, TXNDC11, TXNRD1, TXNRD3, TYK2, U2SURP, UBAC2, UBAP2L,
UBASH3B, UBE2H, UBE2J1, UBE2J2, UBE2T, UBE3C, UBE4B, UBFD1, UBLCP1, UBN1, UBP1, UBR1, UBR3, UBR4, UBR5, UBTD1, UBTD2, UBTF, UBXN2A, UFD1, UGCG, UIMC1, ULK1, ULK3, UNC45A,
UNC50, UNC5B, UNC80, UNK, UPF3B, UPRT, URGCP, URI1, USO1, USP12, USP19, USP2, USP20, USP21, USP22, USP24, USP28, USP3, USP30, USP33, USP34, USP36, USP4, USP47, USP51,
USP6NL, USP8, USPL1, UST, UTP14A, UTP15, UTP18, UTP25, UVRAG, UXT, VARS2, VCAN, VCF1, VCL, VCPIP1, VDAC3, VIRMA, VKORC1, VLDLR, VMA12, VMA22, VMO1, VPS13C, VPS13D, VPS16,
VPS36, VPS37A, VPS37C, VPS37D, VPS39, VPS45, VPS8, VPS9D1, VRK1, VWA5B2, VWC2, WAPL, WASL, WDFY1, WDFY3, WDR11, WDR12, WDR18, WDR20, WDR24, WDR33, WDR35, WDR43, WDR48, WDR5,
WDR54, WDR59, WDR6, WDR7, WDR77, WDTC1, WHAMM, WHR1, WIPF2, WNT4, WNT9A, WRAP53, WRAP73, WSCD2, XAB2, XIAP, XK, XPC, XPNPEP3, XPO1, XPO4, XPO5, XPO7, XRCC1, XRN2,
XYLT2, YEATS2, YIF1A, YIF1B, YIPF1, YJU2, YJU2B, YLPM1, YME1L1, YPEL4, YTHDC2, YTHDF2, ZACN, ZBED5, ZBTB11, ZBTB12, ZBTB2, ZBTB22, ZBTB33, ZBTB35, ZBTB38, ZBTB41, ZBTB7B, ZC2HC1A, ZC3H11A,
ZC3H13, ZC3H14, ZC3H3, ZC3H4, ZC3H6, ZC3H8, ZC4H2, ZCCHC14, ZCCHC18, ZCCHC2, ZCCHC8, ZCCHC9, ZCRB1, ZDHHC16, ZDHHC17, ZDHHC18, ZDHHC2, ZDHHC3, ZDHHC5, ZDHHC8, ZEB1, ZFAND2B, ZFC3H1, ZFP28, ZFP30,
ZFP62, ZFP64, ZFP92, ZFPL1, ZFPM2, ZFTRAF1, ZFYVE9, ZHX2, ZIC2, ZKSCAN1, ZMIZ1, ZMIZ2, ZMPSTE24, ZMYM3, ZMYND8, ZNF12, ZNF143, ZNF148, ZNF174, ZNF181, ZNF189, ZNF23, ZNF239, ZNF24, ZNF25,
ZNF250, ZNF260, ZNF263, ZNF276, ZNF280D, ZNF281, ZNF335, ZNF34, ZNF341, ZNF346, ZNF362, ZNF384, ZNF385B, ZNF385D, ZNF395, ZNF398, ZNF408, ZNF423, ZNF445, ZNF451, ZNF462, ZNF467, ZNF48, ZNF484, ZNF507,
ZNF512, ZNF526, ZNF527, ZNF575, ZNF576, ZNF598, ZNF606, ZNF609, ZNF613, ZNF622, ZNF628, ZNF629, ZNF653, ZNF655, ZNF668, ZNF672, ZNF674, ZNF687, ZNF689, ZNF691, ZNF7, ZNF703, ZNF711, ZNF740, ZNF76,
ZNF768, ZNF770, ZNF777, ZNF783, ZNF787, ZNF804A, ZNF830, ZNF839, ZNFX1, ZNRF3, ZRANB1, ZSCAN26, ZSWIM5, ZSWIM8, ZW10, ZXDC, ZYX

Genes annotated directly: confidence 1, Aarhus | confidence 0, FAANG (234):
A0A5G2QXZ6_PIG, ABTB2, ACAD10, ACOT6, ACP4, ACTC1, ADA, ADAMTSL2, ADCY3, ADRA2C, ADRB1, AIMP2, ANKRD33B, ANKRD9, AQP3, ARHGAP45, ARL11, ASB18, ASIC4, ATG16L2, ATP2A1, BAIAP3, BFSP2, BIN2, C15H2orf69,
C16orf58, C1QL2, C8orf34, CA3, CABCOCO1, CAPZA2, CCDC181, CCDC71L, CCHCR1, CCND1, CD40, CDH4, CELSR1, CERCAM, CFAP144, CHADL, CHRM4, CIMIP1, COL11A2, COL25A1, CPQ, CYP2J34, DAP3, DAPK2, DCHS1,
DDX25, DDX28, DHCR7, DISP3, DNASE1L3, DOCK10, DRC2, DYRK3, ECM1, EFNB2, EGLN3, EHBP1L1, ELF1, EMCN, EMID1, EMILIN1, ENPP6, ESAM, EVC, EVI5, EXOC6, EXOSC6, F1RW79_PIG, FAM217B, FAM43B,
FBLN2, FCHSD1, FERMT3, FHL2, FKRP, FLNC, FRMD1, G0S2, GAL3ST1, GAR1, GCNT1, GLI3, GLIPR1, GNAL, GNG8, GPR12, GPSM3, GPX8, GRIN3A, GSDMD, HCRTR1, HEMK1, HES4, HEYL, HHIP,
HRH2, HSD11B1L, HTR2A, I3L7W9_PIG, IFI35, IGFBPL1, IGFN1, IL4R, ILDR2, IRX6, ISLR, ITGAL, KCNE4, KLHL40, KRT10, LCN9, LENG9, LGALS9, LOC100520491, LOC100525027, LOC100621389-2, LOC110255867, LRFN2, LRRC56, LRRC75A,
LTC4S, LTV1, LY75, LYL1, LYPD1, LYRM7, MAD2L2, MARCHF4, MECOM, METTL4, MN1, MPPE1, MSANTD1, MYD88, NANOS1, NHSL3, NIBAN1, NMRK1, NOL3, NOS1, NPAS1, NPAS3, NPM3, NRARP, NUDT12,
PACSIN3, PARVG, PELI1, PGAP4, PGM2, PHF13, PIGF, PIK3AP1, PIK3CG, PLA2G3, PLEK, PLK3, PLXNB1, PNMA8A, POGLUT1, POU3F1, PPIF, PPT1, PRR15, PTGR1, PTRH1, RAB7B, RAD17, RAP1B, RASAL1,
RFTN1, RGS3, RIN1, RTN4IP1, RXRG, S1PR5, SAMHD1, SEC16B, SEC61A1, SERPINB8, SFT2D3, SGK2, SH3TC2, SIAE, SKAP2, SLC12A6, SLC15A3, SLC1A5, SLC25A15, SLC30A10, SLC35B1, SLC35G6, SLC37A2, SLC75A1, SLN,
SMPDL3A, SOD3, SORCS3, SOX11, SOX21, ST6GALNAC5, SUPT3H, SYN3, SYNPO2L, TAFA3, TAPBPL, TCN2, TFB1M, TMC7, TMED8, TMEM268, TMEM41B, TMEM63A, TMEM68, TMEM74, TNNC1, TNNT2, TOR4A, TP53, TRIM45,
TSHZ3, TYW1, TYW5, VRK2, VWC2L, XYLT1, ZFYVE16, ZNF396, ZNF697

Genes annotated directly: confidence 2, Aarhus; FAANG (1287):
A0A286ZMY0_PIG A0A286ZS34_PIG A0A286ZUD7_PIG A0A287ATV8_PIG A0A287B4H3_PIG A0A287B522_PIG A0A5G2R693_PIG A0A5G2R9C4_PIG A0A5G2R9S5_PIG AAGAB AAK1 AARS1 ABAT ABHD17A ABR ACAT1 ACAT2 ACO2 ACOT7 ACSBG1 ACSF2 ACSL3 ACSL6 ACTN4 ACTR1A
ACTR1B ACTR2 ACTR3 ACTR3B ACYP1 ADAP1 ADCY1 ADCY2 ADCYAP1R1 ADD1 ADH5 ADI1 AGPAT1 AGT AIF1 AK1 AK5 AKAP11 AKIRIN1 AKR1B1 AKT3 ALCAM ALDH2 ALDH5A1 ALDH7A1
ALOX5AP AMD1 AMDHD2 AMFR ANAPC13 ANKS1B ANXA11 ANXA5 ANXA6 ANXA7 AP2B1 AP2S1 APBA1 APC APEX1 APOA1 ARF1 ARHGAP35 ARHGAP44 ARHGDIB ARHGEF2 ARL1 ARL2 ARL2BP ARL3
ARL6IP5 ARL8B ARNT2 ARPC1A ARPC2 ARPC3 ARPC4 ARPC5 ARPC5L ARRB1 ARV1 ASAP2 ASPHD1 ASPNAT ATCAY ATG13 ATG3 ATP1A3 ATP1A4 ATP2B1 ATP2C1 ATP5F1A ATP5F1D ATP5IF1 ATP5MC1
ATP5MC3 ATP5ME ATP5MG ATP5PB ATP5PO ATP6V0D1 ATP6V1C1 ATP6V1E1 ATP6V1F ATP6V1H ATXN10 ATXN7L3 AUP1 B2M B3GALT2 B3GAT1 B3GAT3 B4GAT1 BAALC BAD BAP1 BAX BCAN BCAP29 BCAS1
BCAS4 BCCIP BCKDK BCL2L1 BECN1 BEND6 BHLHE40 BIN1 BLOC1S1 BLVRA BNIP3 BNIP3L BOD1 BOLA1 BOLA3 BORCS7 BRINP1 BRINP2 BSCL2 BTBD1 BTBD10 BTBD2 BTF3 BUD31 BZW1
C11orf1 C11orf68 C16orf91 C1QA C1QC C1QTNF4 C20orf27 C2H11orf58 C2H1orf35 C3 C5H12orf57 C5orf49 C6orf136 C6orf62 C9orf78 CA2 CAB39 CACNB3 CACNG3 CACNG7 CACYBP CALCOCO2 CALCR CALR CALU
CALY CAMK2G CAMKV CAMTA2 CANX CAP2 CAPNS1 CAPZA1 CARD19 CAT CCDC124 CCDC136 CCDC85B CCNG1 CCNY CCT4 CCT6A CD164 CD247 CD2BP2 CD47 CD63 CDC37 CDC42SE2 CDIP1
CDK2AP1 CDK5 CDK5R1 CDK5R2 CDKN2D CDV3 CEND1 CERS2 CFAP20 CFAP36 CHCHD10 CHCHD2 CHCHD3 CHD3 CHD5 CHGA CHMP1A CHMP4B CHMP5 CHN1 CHPT1 CHST1 CHST10 CHST2 CHURC1
CIB2 CINP CIRSR CITED2 CLDN10 CLDN11 CLDN5 CLDND1 CLNS1A CLPTM1 CLPTM1L CLTB CLTC CMAS CMIP CNDP2 CNN3 CNNM1 CNP CNPY2 CNRIP1 CNTNAP1 COMMD9 COMT COPE
COPG1 COPS4 COPS5 COPS8 COPS9 COPZ1 COQ9 COX17 COX4I1 COX5A COX5B COX6A1 COX6B1 COX7A1 COX7A2L COX7C COX8A CPLX1 CPNE4 CPNE6 CPT1A CRACDL CRAT CRELD1 CRYAB
CSDE1 CSNK1G2 CSPG5 CSRP1 CSRP2 CSTPP1 CTNNA2 CTNND2 CTRC CTSB CTSV CUTA CWC15 CXCL14 CYB5A CYB5B CYB5R1 CYB5R3 CYCS CYFIP2 CYP46A1 CYRIA CYRIB CZIB DAAM2
DAD1 DARS1 DAZAP1 DAZAP2 DBI DBNL DCTN3 DDN DDRGK1 DEAF1 DEGS1 DENND5A DESI1 DIPK1B DIRAS1 DIRAS3 DKK3 DLD DMTN DNAJA1 DNAJA2 DNAJA4 DNAJB4 DNAJC12 DNAJC18
DNAJC19 DNAJC3 DNAJC7 DOCK9 DPCD DPM1 DPM2 DPP6 DPY30 DPYSL2 DRAP1 DST DSTN DTNBP1 DUSP3 DUT DYM DYNC1I1 DYNC1I2 DZANK1 DZIP1 EBNA1BP2 ECE2 ECHS1 EDIL3
EEF1B2 EFHD1 EGFL7 EGLN2 EIF1B EIF2AK1 EIF2S2 EIF3A EIF3E EIF3G EIF3I EIF3J EIF3K EIF4E3 EIF4G2 EIF4G3 EIF5A EIPR1 ELOC ELOF1 EMC3 ENO1 ENO2 ENOPH1 ENPP2
ENSA EPAS1 EPB41L2 EPDR1 EPHX2 EPHX4 EPS15 ERBIN ERGIC1 ERH ERI3 ERLEC1 ERMN ESD ETFB EVI2A EXOSC7 F1SMF9_PIG F1STV2_PIG F5 FABP7 FADS2 FADS6 FAM120A FAM131A
FAM162A FAM163B FAM171B FAM204A FAM234B FAM32A FAM3C FARSB FBXO2 FBXO6 FCER1G FDFT1 FDPS FERMT2 FEZ1 FGF1 FH FKBP1A FKBP1B FKBP3 FKBP8 FKBP9 FOLH1B FXYD7 FYN
GAB1 GABARAPL2 GABBR2 GABRA5 GABRG2 GAD1 GAD2 GALNT11 GALNT17 GALNT9 GARS1 GAS6 GAS7 GATD1 GATD3 GDAP1 GDE1 GDF1 GDI2 GET1 GGNBP2 GHITM GIPC1 GIT1 GJA1
GLRX3 GLUD1 GNA12 GNAI1 GNAI2 GNAZ GNG10 GNPTAB GOLM1 GON7 GOT1 GPC1 GPD2 GPI GPR137 GPR26 GPR37 GPR75 GPRC5B GPT2 GRIA1 GRIA2 GRK2 GRM3 GRSF1
GSK3A GSTA4 GTF2E2 GUK1 GYG1 H2AZ1 HABP4 HADHA HADHB HAGH HARS1 HBB HCFC1R1 HDAC5 HEPACAM HEXIM1 HIBADH HIGD1A HIGD2A HINT1 HMGB1 HMGCL HMGCS1 HMGN2 HMOX2
HNRNPF HOMER1 HOPX HPCAL4 HPF1 HSD17B12 HSD17B6 HSF4 HSP90AB1 HSP90B1 HSPA13 HSPA5 HSPA8 HSPA9 HSPB8 HSPD1 HSPE1 HSPH1 HTATIP2 HTRA1 HYPK IDH2 IDH3A IFT57 ILK
ILRUN IMMT INA INPP5F IP6K1 ISCU ITGAE ITGAV ITGB1 ITGB1BP1 ITM2C IVNS1ABP JPH3 JPH4 JPT1 KARS1 KCMF1 KCNIP2 KCNJ10 KCNJ4 KCTD13 KHDRBS3 KIAA0930 KIAA1191 KIAA1549L
KIF1A KIF1B KIF1C KIF3A KIF5A KIF5B KIF5C KIFAP3 KIFBP KLHDC3 KLHL2 KPNB1 KRTCAP2 KXD1 KYAT3 LAMP1 LAMP5 LAMTOR1 LAMTOR4 LAPTM4A LAPTM4B LAPTM5 LARGE1 LDHA LDHB-2
LFNG LGI1 LHPP LHX2 LIMCH1 LIMK1 LIN7B LINGO1 LMAN2 LMO3 LMO4-2 LOC100156657 LOC100512195 LOC100513863 LOC100517166 LOC100520401 LOC100522130 LOC100524239 LOC100524609 LOC100524873 LOC100624650 LOC100737768 LOC102161654 LOC102162486 LOC102163533
LPCAT4 LRP11 LRPAP1 LRRC4 LRRC8B LSAMP LSM7 LUZP2 LY6G5B LYSMD2 LZTS3 MAG MAGEF1 MAL MANBAL MANF MAP1A MAP1LC3A MAP1LC3B MAP2 MAP2K2 MAP2K4 MAP2K7 MAP3K10 MAP4K4
MAPK10 MAPK8IP1 MAPRE1 MAPT MARCHF2 MARCKS MAT2B MBD3 MBOAT7 MCFD2 MDH2 MDK MEA1 MED28 MED4 MEF2A MEF2C METRNL METTL9 MFF MFGE8 MFN2 MFSD6 MGAT5B MGLL
MGST3 MICOS10 MICOS13 MIEN1 MIF4GD MLC1 MLEC MLF2 MLLT11 MMD MORN2 MORN4 MPC2 MRAS MRPL14 MRPL18 MRPL20 MRPL24 MRPL28 MRPL3 MRPL30 MRPL40 MRPS11 MRPS21 MRPS24
MRPS26 MRPS33 MRPS6 MSMO1 MSRB2 MT-2B MTCH1 MYL12A MYO5A NAP1L1 NBL1 NCALD NCOA4 NCOA7 NCS1 NDFIP2 NDRG1 NDUFA10 NDUFA11 NDUFA12 NDUFA13 NDUFA2 NDUFA3 NDUFA5 NDUFA8
NDUFA9 NDUFAB1 NDUFB1 NDUFB2 NDUFB3 NDUFB5 NDUFB6 NDUFB7 NDUFB8 NDUFB9 NDUFS1 NDUFS2 NDUFS3 NDUFS4 NDUFS5 NDUFS6 NDUFS7 NDUFV1 NDUFV2 NEFH NEFL NEFM NELFCD NFE2L1 NGEF
NHERF2 NHP2 NIPSNAP1 NKIRAS1 NME1 NME2 NMT1 NNAT NNT NOP10 NPC2 NPTN NPTXR NPY NR2F1 NRCAM NRSN2 NSF NSFL1C NSG2 NTAQ1 NTRK2 NUCB1 NUCKS1 NUDC
NUDT3 NUDT4 OAT OAZ2 OCIAD2 OGDH OLA1 OLFM1 OLIG1 OMG OPALIN OSBPL1A OTUB1 OXA1L P2RX5 P4HTM PA2G4 PABPN1 PADI2 PAFAH1B1 PAIP1 PALM PAM PAMR1 PANX2
PAQR6 PARK7 PARM1 PARP1 PBXIP1 PCBD1 PCED1A PCMT1 PCNP PDAP1 PDCD5 PDE6D PDHB PDIA3 PDIA6 PDLIM3 PDP1 PEBP1 PEF1 PFDN1 PFDN2 PFDN5 PFDN6 PFKM PFKP
PFN1 PGM1 PGRMC2 PHACTR1 PHACTR3 PHAX PHB2 PHGDH PHYHIPL PIANP PIGC PIGP PINK1 PIP4K2A PITHD1 PITPNB PITPNM1 PJA2 PKIG PLAAT3 PLCB1 PLEKHB1 PLEKHB2 PLEKHM2 PLK2
PLLP PLPP3 PLPPR2 PLPPR4 PNMA2 POLDIP2 POLR2G POLR2K POMGNT1 PPIB PPID PPP1CB PPP1R14A PPP1R14B PPP1R16B PPP1R9B PPP2CA PPP2CB PPP2R1A PPP2R2B PPP2R2C PPP2R5C PPP3CB PPP5C PRDX2
PRDX3 PRELID1 PREPL PRKAR1B PRKCA PRKCSH PRKCZ PRNP PRORP PRPF31 PRR13 PRXL2A PRXL2B PSAT1 PSD PSENEN PSMA1 PSMA2 PSMA5 PSMB4 PSMB6 PSMB7 PSMC1 PSMC3 PSMC5
PSMC6 PSMD12 PSMD13 PSMD14 PSMD4 PSMD8 PSME1 PSME3 PSMG3 PSMG4 PTGES3 PTK2B PTN PTP4A1 PTPA PTPMT1 PTPN11 PTPRA PTPRN PTPRN2 PTPRS PTPRZ1 PTS PTTG1IP PYURF
QDPR QKI R3HDM1 R3HDM2 RAB10 RAB11A RAB11B RAB11FIP3 RAB11FIP4 RAB15 RAB1A RAB24 RAB28 RAB2A RAB2B RAB3A RAB4B RAB5A RAB6A RAB7A RABAC1 RABEP1 RABL6 RAD21 RALB
RAMP1 RAMP2 RAN RANBP1 RANBP9 RAPGEF4 RAPGEF5 RASGRP1 RASL10A RBFOX1 RBP4 RCAN1 RCN2 RDH11 RDX REEP1 RELL2 RESP18 REX1BD RFC2 RGMA RGS2 RGS4 RGS5 RGS7
RHEB RHOA RHOB RHOC RHOG RIDA RILPL1 RLBP1 RNASEH2C RNASEK RND2 RNF10 RNF11 RNF14 RNF157 RNF208 RNF5 RNF7 ROGDI ROMO1 RPA1 RPH3A RPL13 RPL18 RPL18A
RPL21 RPL22 RPL26L1 RPL29 RPL3 RPL30 RPL32 RPL35 RPL36AL RPN1 RPRD1A RPRML RPS11 RPS13 RPS15 RPS16 RPS17 RPS19 RPS21 RPS3A RPS5 RPS6 RPS9 RRAGA RTF2
RTN1 RTN3 RTN4 RTRAF RUNDC3A RWDD1 S100A10 S100A14 SAE1 SAP18 SAR1B SARAF SARNP SARS1 SBDS SC5D SCAMP3 SCAMP5 SCAND1 SCARB2 SCCPDH SCD SCD5 SCG3 SCG5
SCN1B SDC3 SDCBP SDF2 SDF4 SDHAF2 SDHB SDHC SDHD SEC11C SEC61B SEC61G SEC62 SECISBP2L SELENBP1 SELENOF SELENOK SELENOP SELENOT SEM1 SEPTIN11 SEPTIN2 SEPTIN5 SEPTIN7 SEPTIN8
SERF2 SERINC1 SERINC3 SERP1 SERPINE2 SERPINI1 SETD3 SF3B6 SFRP1 SFXN1 SGTB SH3BGRL2 SH3BP5 SH3GL3 SH3GLB1 SHANK1 SHISA5 SHTN1 SIRT2 SKIC8 SLA-11 SLA-2 SLAIN1 SLC14A1 SLC1A2
SLC22A17 SLC25A11 SLC25A12 SLC25A22 SLC25A3 SLC25A33 SLC25A39 SLC25A4 SLC39A7 SLC3A2 SLC44A2 SLC6A1 SLC6A17 SMAP2 SMARCA4 SMARCD3 SMIM13 SMIM7 SMYD2 SNCA SNCB SNF8 SNRNP25 SNRPD3 SNRPE
SNRPF SNX10 SNX14 SNX3 SOD2 SORBS2 SORT1 SPCS1 SPCS2 SPOCK3 SPP1 SPRYD3 SPTBN1 SQLE SQSTM1 SRD5A1 SRI SRSF9 SSR2 SSR3 SSRP1 SST SSU72 ST3GAL3 STARD3NL
STARD7 STAU1 STAU2 STK25 STK32C STRAP STRN4 STT3B STUB1 STX12 STX16-NPEPL1 STX1A STXBP6 SUCLA2 SUCLG1 SULT4A1 SUMO3 SUPT4H1 SYNGAP1 SYNGR3 SYNJ1 SYT1 SYT13 SYT5 SYTL2
TAF10 TALDO1 TAX1BP1 TBCB TECR TESK1 TFPT TGFB2 THOC7 THRA THRB TIMM8B TIMP2 TKT TLN2 TM9SF3 TMA7 TMCO1 TMED10 TMED2 TMED9 TMEM100 TMEM130 TMEM151A TMEM151B
TMEM160 TMEM205 TMEM208 TMEM230 TMEM248 TMEM59 TMEM59L TMEM9B TMOD2 TMSB10 TMX2 TMX4 TNPO2 TOMM22 TOMM40 TOMM7 TP53INP2 TPM4 TPRG1L TRAK2 TRAP1 TRAPPC2L TRAPPC3 TRAPPC4 TRAPPC5
TRAPPC6B TRIAP1 TRIM2 TRIM44 TRIR TSPAN13 TSPAN3 TSPAN33 TSPAN5 TSR3 TTC1 TTC9B TTL TTLL1 TTLL12 TUBB2B TUFM TUSC3 TXN TXN2 TXNDC15 TXNDC17 TXNL4A TYROBP UBAP1
UBE2B UBE2E2 UBE2K UBE2L3 UBE2N UBE2Q1 UBE2QL1 UBE2V1 UBQLN1 UBXN1 UBXN6 UCHL3 UFC1 UGT8 ULK2 UQCC3 UQCR10 UQCRC1 UQCRFS1 UQCRQ UROS USF1 USF2 USP46 USP5
VAMP2 VCAM1 VCP VDAC1 VEGFB VIM VIP VPS28 VPS4A VPS72 VSTM2A VSTM2B VSTM2L VTI1B VXN WARS1 WASF1 WBP11 WBP2 WDR47 WDR83OS WNK1 WRNIP1 WSB2 YKT6
YPEL5 YWHAB YWHAG ZBTB47 ZC3H15 ZCCHC17 ZFAND3 ZFP36L1 ZMAT2 ZNF385A ZNF428 ZNF667

Genes annotated directly: confidence 0, Aarhus (1206):
F1RWE6_PIG, COL6A2, PALB2, CHIC2, TSSK4, THNSL1, MEST, COL5A2, RAB3D, IGF2R, TET2, TMEM182, LOC106510645, ZBTB44, CEP89, CD2AP, FZD10, SEMA4G, SRFBP1, ING3, ROPN1, SULT2A1, EML5, HEMK2, C5orf34,
OSBPL11, A0A287AP59_PIG, CDYL2, TWNK, HDAC10, SNX16, ULK4, LOC106504195, METTL13, JAK2, MERTK, SLC30A4, LOXL1, ZCCHC7, PDIA2, RIN3, PARL, MRI1, TMPRSS5, RAD1, CFAP46, SLC19A2, TUT4, NDST2, B4GALT1,
PTAR1, CLCN1, LAMC2, TACSTD2, CLTRN, GCDH, ZNF704, TMEM187, CCDC186, SBSPON, LOC100623035, AP1M2, FZD7, C9orf85, LOC110255283, CFAP119, ARRDC4, MYOT, FPGS, PLD2, RFX7, PGGT1B, SDCCAG8, INPP4B, ACSS2,
SASH3, SHROOM4, TLR5, HGH1, GPR158, ARID3B, CDCP1, FGA, TFPI2, MANEA, PLAGL1, CDH7, TMEM61, CCNJ, ELAC1, EML4, STARD8, CORO2A, VANGL1, SYDE1, LRCH3, HTR1B, BTG4, ZSCAN31, INO80,
PFKFB4, ABCA7, SPSB2, BCORL1, NCAPD2, CASP6, ACCS, PRDM16, TMEM156, CYP7B1, UEVLD, RNF144A, TDRD12, POMT2, TNXB, MSANTD2, STARD4, ANKRD35, NHLH2, REST, N4BP3, PIK3CB, C11orf95, LOC100154312, MKRN3,
SERPINB11, ACTG2, VPS54, INTS8, SLC60A2, PURG, JMY, HEATR1, AOPEP, KLHL3, TSSK3, SLC44A5, MLIP, DET1, CARMIL3, LOC100521743, ZFYVE26, DMXL1, SCLT1, MB21D2, EFCAB6, STAC2, ALDH3B1, TDP1, MED13,
BOC, URB2, EPHB2, USP38, CSMD1, RGS17, C2CD3, TMEM161B, IQCC, CEP295, PRMT9, N4BP2, BCL11B, NKG7, CATSPERG, F1S342_PIG, F1RKN1_PIG, ARSK, SNTB2, KLHL22, EMP3, PGAP6, FAAP100, DDX4, H2BE1,
ZSWIM9, DENND4C, KDM7A, PTBP3, LOC100152206, OTUB2, PCDHGA4, ODAD3, PTTG1, CWC22, TCF3, TET3, TTC31, ERCC6, NR2F2, RBM41, CEP78, STK3, SPG21, RYR3, A1BG, CHST7, MASP2, MYOM1, OIP5,
SMC2, ABHD12B, ADAMTSL3, FAM161A, GPR108, DDX39A, OTC, FBP2, A0A287A0S5_PIG, FBXO4, ZNF280B, VRK3, LONRF2, NUP107, ZNF692, HDAC4, SDF2L1, POLR3B, ZNF287, RTL5, CDAN1, TGS1, C1QTNF6, A0A287AT62_PIG, PCDHGB1,
PTPN3, RIF1, LRCH2, DUSP23, RIC1, LOC100510975, LMNB1, AHNAK2, P2RY1, ZNF624, ZBTB10, POLA2, PUSL1, TRIM65, TRPM3, RBM48, PLAAT1, RADX, SLC26A7, ST14, ZNF449, ZNF789, SH2D2A, DDX50, FSTL4,
LOC110257935, FAM117B, ENOX2, PIGS, ERMARD, ZNF786, LIG1, KCNK12, SSH1, DLK2, FLVCR1, TSC22D4, ZNF84, WDR76, HSD17B1, UBA6, SRBD1, A0A287BS73_PIG, GCC1, PRRC1, GAS2, KCNK10, GTPBP4, CHRNA9, VPS50,
NKAPL, ABHD18, WDR19, IRF6, VANGL2, KMT2B, BRAT1, HIVEP1, CRISPLD2, MDM2, TPX2, OSGEPL1, ADAM19, RET, SZT2, CILK1, PLAC8, ATG14, CTDNEP1, F1S1S3_PIG, LOC100521688, JPH2, NHEJ1, LOC100517161, SMARCD2,
MOB1B, OGFRL1, ZKSCAN8, TTC27, CEP104, SCUBE2, CHAD, RNFT1, CYSRT1, CEP76, ZRSR2, DOCK7, FZD5, DNM3, ZNF333, SLC22A15, LOC100625049, BICD2, PLD5, CCDC126, RAD52, CHRNB1, ZSCAN4, IL2RG, CD80,
MYO19, I3LPP0_PIG, KCNJ6, MRE11, FNDC3B, ASTE1, ETAA1, PIM1, SUFU, BCAT2, MLH3, TMOD4, SLC6A6, RAD51AP1, PDLIM1, CD5L, MKS1, AMER2, ZC3H12C, SLC7A2, HCN3, GPATCH3, MTHFD2, GALNT12, LIN7A,
NACAD, BCKDHB, ZSCAN12, TEX30, RLF, HEATR6, GAL, TASOR2, SLC35E3, IGSF9B, TSEN2, RCC1, SRGAP1, SH3BP1, MTCL1, TNRC6B, GIN1, LMBR1L, DCP1A, EME2, CD48, LNP1, ZFYVE28, LINGO3, C4H8orf76,
A0A287AWH9_PIG, ZNF572, MBTD1, ABHD1, PM20D2, ZNF45, MDN1, SARS2, FAM221B, SP4, ATRIP, TRIP4, AP4B1, KIAA0586, POLD1, PRRX1, TUBGCP4, SLC18B1, PDIK1L, SMARCC1, GPR137C, ZSCAN29, PCGF1, CHD7, SLFNL1,
GANC, DIPK2A, C1QTNF3, TCIRG1, TMEM67, ARHGEF1, GABPB1, KIF19, ZNF112, IGF1, GCFC2, REEP6, PCDH11X, CCDC121, C12orf50, HHIPL2, ARID2, GINS2, ZNF502, OGG1, ZNF671, C3orf67, CHSY3, F1SF13_PIG, MIER3,
RNF122, DISP2, IL17RD, LYN, SNX33, FICD, UNG, DDX31, SH2B2, PLEKHG5, DNAH10, TTC39B, MTERF1, NUP160, ASCC2, SYCE1L, CNTROB, CTNS, DIAPH2, PRDM15, MDGA2, ZNF619, MITF, ATF3, CENPK,
PCDHGB5, A0A5G2R6Z1_PIG, PRKDC, CMPK2, CENPQ, ALMS1, TCOF1, TRIM4, MSTN, SYNE2, PDGFD, ZNF283, GRM4, F1RMU4_PIG, CHD1, PDSS1, ALS2CL, SIAH2, GPR150, USP13, ZNF662, CC2D2A, HACL2, ZNF79, ZUP1,
OPHN1, GSR, FHOD1, SUN1, PRSS22, TIRAP, PPY, LOC100154423, ADAM33, SLF1, MAP3K14, ZIC1, CDCA4, CKAP4, P3H4, GPATCH1, BTBD7, HARBI1, TTF1, CYB5R4, F1RHG2_PIG, CA10, TSTD2, VIPR2, ZNF536,
LOC397380, ZNF510, FGGY, VPS13A, CEP57L1, PCSK7, GLCCI1, KIAA1614, LOC100522551, NCOA3, MALT1, NFAT5, DENND6A, UFSP2, NMNAT1, SMNDC1, ZSWIM3, MIDEAS, FAM76B, CITED4, SVIL, SLC26A6, NEB, PRIM1, BAZ2A,
VPS13B, SLX4, CCN5, MYH13, CLP1, SOSTDC1, MDM4, SMO, WDR89, INTS6L, TNFRSF9, AFG2A, CSAD, HOXC8, HELZ, CDK6, THOC2, ZSWIM4, ZZEF1, ITPKC, EMILIN2, I3L9K8_PIG, PCP2, SAXO2, MTUS2,
CRYGS, DRC8, UCP2, CHAF1B, CROCC, ZNF175, DPF3, LOC100158121-2, LCA5, ZNF879, S100A5, EPS8L1, CTF1, RPE, PCBP3, LOC100156231, FARP2, CBL, BMP4, BEST1, TRIM23, LOC102167351, FUZ, ADGRG2, TGFA,
TANC1, STK38, C19orf54, MC1R, MAT1A, SPATA7, CEP85L, WHRN, PEX1, DCAF12L2, CMYA5, ABRAXAS1, VEGFA, NAV2, SETD1B, SHPK, TBC1D10A, CACNA1D, ZBED3, LONRF1, LOC100514515, BMPER, YEATS4, RMP64, PLAC9,
LDHD, UNC5C, CD22, KLHDC8A, FFAR4, ADPRM, EDNRB, PROKR2, ANKRD44, G2E3, YOD1, WDR91, GIT2, STK24, MTHFR, LRRCC1, ZNF133, SIDT1, SBNO2, MUS81, SPOUT1, NOP9, APBA3, ATP11C, TGFBR1,
KCNJ14, MLXIPL, MXD3, A0A287ANG8_PIG, CALB1, KHDC3L, PRELP, OSBPL7, FOXN3, KIAA1328, MASP1, GGCX, MMEL1, GPR153, SLC46A2, CCDC50, CDC25A, KCNE5, SHD, NALF2, MDFI, RAD54L2, WDR75, WDR36, NRDE2,
NEXN, GIMAP8, ATG4D, TTC21A, SFMBT2, SLC38A12, RC3H2, ABL2, CDH24, ZSWIM1, ZBTB6, GPR3, SUPV3L1, NPFF, SLC25A21, XRCC3, LATS1, RAB31, HUNK, FANCB, ASB7, ZNF518B, CREB5, FAM237A-2, PGBD1,
CSPG4, ZMYM4, TP53BP1, CHML, SPRY3, BLZF1, LOC102166678, CRHR1, SMC4, QTRT2, NANOS3, FOXJ1, FSIP1, CSGALNACT2, SOCS4, C3H2orf81, LRCH1, ARL5B, DRAXIN, KDM5A, NLRX1, GRM1, HTR4, RBM15, TSPAN1,
RBFA, ALG1, A0A5G2QK97_PIG, FAM135A, ITFG2, ATXN7L1, PHF19, TAF1C, MAPKBP1, GPR160, ESYT1, FBXO30, GALNTL5, MAP3K13, CENPI, GLIS3, PHACTR2, INTU, P3H3, CFAP157, LYSMD1, PDZRN4, GRPR, SMARCC2, TAL1,
PARD6B, TARBP1, METTL21C, PROX1, SYCE2, CPSF4, FAM43A, HMBOX1, DENND3, PROSER2, SLC4A9, ITPRIP, MSS51, PNPLA4, CATSPER2, SLPI, INTS13, MSH2, BDP1, GNB1L, GTF3C4, TBC1D32, ZNF558, VASN, ANAPC1,
ZNF827, ZNF35, KLHL28, EPB41, C21orf62, UBIAD1, METTL2A, ALDH16A1, ADAMTS20, MTX3, UNKL, PLCXD3, NPAS4, POLM, ZNF236, POLL, DNASE1, RARS2, TMEM62, HAUS7, TONSL, TRDN, CTPS2, KRI1, LYAR,
TBX5, VMAC, RCAN3, LOC100624329, PPARGC1B, ZNF318, MCHR2, CEP350, LRIG2, EMSY, AASDH, OTUD4, POLK, DNAJC24, CCRL2, TEFM, LOC100739498, MAMSTR, RAB39A, GPR6, ZNF197, THAP6, RICTOR, FNDC1, LYST,
NKX2-8, STX17, GPC3, ANKS1A, RIPOR1, NFATC3, KRR1, COL12A1, ANKRD27, IFFO2, HDAC7, PBX3, NSUN6, METTL25B, TRPM4, MED26, TBC1D8, ATP7A, TBC1D8B, NHLRC2, CDC45, TMEM209, PTPN7, ZNF329, PLD1,
LOC100737823, FHIP2B, USP18, DRD2, MMP11, FBXL20, ZNF618, LOC100739480, BAZ2B, GUF1, SP1, ZNF565, PHIP, CEP97, CEMIP, CTLA4, PDE2A, ITGBL1, IRS1, SHC1, SOCS6, NSUN4, A0A5G2R2M0_PIG, TMEM102, NEBL,
CTH, LOC102167984, RC3H1, GPATCH2L, KBTBD3, ASB3, NR4A3, POC5, ARMC5, CCDC125, NFXL1, ASXL2, SLC12A9, FRS2, KLHL1, CCDC166, LOC102164731, PCDH19, F1RUF1_PIG, MPHOSPH9, TRIM62, EZH2, GMCL1, ZBED8L, ICE2,
P2RY6, ZFHX2, RPS6KA1, INCENP, LNPEP, COLGALT1, ATF7, CCDC177, TOE1, PRKG1, GRK5, SYPL2, ZFP1, AMPD1, CCDC170, CDK7, DHX58, LOC100516891, R3HCC1L, BACH1, TEK, ICA1L, TESK2, ZNF280C, HRC,
IGDCC4, TMTC3, RCOR1, ARSJ, LOC100620540, GPR45, CA9, LIPE, CWF19L1, NSL1, DEFB1-2, F1SPW0_PIG, GUCA2B, I3LAX9_PIG, FGF9, LOC100514465, PDE1C, CYP26B1, NR2C1, SEC24A, CDK12, CCDC14, SLC4A7, MEGF11, ILKAP,
SHH, CPLANE1, HELQ, INHBA, MEAK7, RSC1A1, NUP62CL, PALM3, ZNF521, ZNF354B, THAP2, RUNX1, KDM4C, ZNF292, HBEGF, IFT88, POPDC3, BMP1, SPAG16, SLC29A1, CSNK1G1, RASD1, TRARG1, MIIP, CCL16,
CENPC, DDX11, CAMKMT, UBR2, AP1G2, CREBBP, ZNF200, ZNF514, NEK1, DIPK2B, RHBDD1, ASAH2, ALG9, ZNF713, NAGLU, LOC100624152, SCYL3, ARHGAP10, ZNF142, AP4E1, C3H2orf42, RNF138, INTS12, FAM185A, ACTR5

Term: frontal lobe
Front part of the brain, involved in planning, organizing, problem solving, selective attention, personality and a variety of higher cognitive functions including behavior and emotions.
Identifier: BTO:0000484
Parent terms: part of cerebral lobe
Child terms with annotated genes: olfactory lobe (9943); prefrontal cortex (8665)
